Organism: Saccharomyces cerevisiae S288C
Source: Saccharomyces Genome Database phenotype annotations

Genes whose perturbation gives this phenotype (12):
- ARG4 (argininosuccinate lyase ARG4): null, systematic mutation set PMID:20610602
- VPS41 (Vps41p): null, systematic mutation set PMID:20610602
- VMA5 (H(+)-transporting V1 sector ATPase subunit C): null, systematic mutation set PMID:20610602
- ARG3 (ornithine carbamoyltransferase): null, systematic mutation set PMID:20610602
- VTC4 (Vtc4p): null, classical genetics, significant reduction in the total intracellular pool of arginine content consistent with a role of  PMID:32776922
- VPH2 (Vph2p): null, systematic mutation set PMID:20610602
- VAM7 (Vam7p): null, systematic mutation set PMID:20610602
- DAL81 (Dal81p): null, classical genetics, YNB proline (10mM), slight reduction in the intracellular content (μmol) of arginine per gram of dry cell weight relativ PMID:40556772
- ARG1 (argininosuccinate synthase): null, systematic mutation set PMID:20610602
- VMA22 (Vma22p): null, systematic mutation set PMID:20610602
- CAR1 (arginase): overexpression, classical genetics, acetic acid (5.0mg/ml), decreased intracellular levels of arginine in the overexpressor relative to wt cells carrying the em PMID:38882181
- VSB1 (Vsb1p): null, classical genetics, significant reduction in the total intracellular pool of arginine content consistent with a role in  PMID:32776922; null, classical genetics, Decrease in both vacuolar and whole-cell accumulation PMID:33704406; null, classical genetics, large reduction in the intracellular arginine pool relative to wt PMID:42114997

Phenotype: chemical compound accumulation: decreased (arginine)
Parent terms: is a chemical compound accumulation: decreased
